Prostate Cancer, Hereditary, 13
Rattus norvegicus, Rat Genome Database disease ontology annotations

Identifier: DOID:9002015
Synonyms: HPC13
Parent terms: is a Familial Prostate Cancer
Evidence codes: ISO sequence orthology

Genes annotated directly (1):
- Msmb (microseminoprotein, beta): ISO from ClinVar
